# infantile cerebellar-retinal degeneration

Organism: Mus musculus
Source: Alliance of Genome Resources disease annotations
Evidence codes: IEA electronic annotation

A neurodegenerative disease that is characterized by onset between ages 2 and 6 months of truncal hypotonia, athetosis, seizures, and ophthalmologic abnormalities, particularly optic atrophy and retinal degeneration.

Associated genes (1):
- Aco2 (aconitase 2, mitochondrial): implicated via orthology, IEA based on ACO2 (Hsa), mAcon1 (Dme)

Identifier: DOID:0050883
Synonyms: ICRD
Parent terms: is a autosomal recessive disease; is a optic atrophy; is a retinal degeneration; is a Psychomotor Disorders; is a Athetosis; is a primary cerebellar degeneration
